# protein kinase complex

Organism: Homo sapiens
Source: miEAA, miRPathDB GO Cellular component mature

microRNAs (50):
- hsa-let-7b-5p
- hsa-miR-103a-3p
- hsa-miR-107
- hsa-miR-133b
- hsa-miR-145-3p
- hsa-miR-148a-3p
- hsa-miR-152-3p
- hsa-miR-155-5p
- hsa-miR-15a-5p
- hsa-miR-15b-5p
- hsa-miR-16-1-3p
- hsa-miR-16-5p
- hsa-miR-193b-3p
- hsa-miR-195-5p
- hsa-miR-196a-5p
- hsa-miR-199a-5p
- hsa-miR-200b-3p
- hsa-miR-200c-3p
- hsa-miR-22-3p
- hsa-miR-26a-5p
- hsa-miR-27b-3p
- hsa-miR-29a-3p
- hsa-miR-29b-3p
- hsa-miR-29c-3p
- hsa-miR-301a-5p
- hsa-miR-301b-5p
- hsa-miR-302a-3p
- hsa-miR-342-3p
- hsa-miR-3668
- hsa-miR-424-5p
- hsa-miR-4310
- hsa-miR-4491
- hsa-miR-451a
- hsa-miR-4524a-5p
- hsa-miR-4524b-5p
- hsa-miR-4657
- hsa-miR-4709-3p
- hsa-miR-497-5p
- hsa-miR-503-5p
- hsa-miR-524-5p
- hsa-miR-541-5p
- hsa-miR-646
- hsa-miR-6765-5p
- hsa-miR-6802-5p
- hsa-miR-6838-5p
- hsa-miR-708-5p
- hsa-miR-7154-3p
- hsa-miR-7157-5p
- hsa-miR-765
- hsa-miR-95-3p
